Gene list: timp2
Organism: Homo sapiens
Source: Harmonizome dataset GeneRIF Biological Term Annotations
Set type: biological term
Association: gene-biological term associations from literature-supported statements describing functions of genes
Measurement: association by literature curation
TIMP metallopeptidase inhibitor 2. This gene is a member of the TIMP gene family. The proteins encoded by this gene family are natural inhibitors of the matrix metalloproteinases, a group of peptidases involved in degradation of the extracellular matrix. In addition to an inhibitory role against metalloproteinases, the encoded protein has a unique role among TIMP family members in its ability to directly suppress the proliferation of endothelial cells. As a result, the encoded protein may be critical to the maintenance of tissue homeostasis by suppressing the proliferation of quiescent tissues in response to angiogenic factors, and by inhibiting protease activity in tissues undergoing remodelling of the extracellular matrix. [provided by RefSeq, Jul 2008] (NCBI Entrez Gene Database, 7077)

Genes (59):
- TIMP2 (TIMP metallopeptidase inhibitor 2)
- NFKB1 (nuclear factor kappa B subunit 1)
- MIR106A (microRNA 106a)
- MIR519D (microRNA 519d)
- TIMP4 (TIMP metallopeptidase inhibitor 4)
- B3GNT8 (UDP-GlcNAc:betaGal beta-1,3-N-acetylglucosaminyltransferase 8)
- PDCD4 (programmed cell death 4)
- AKT3 (AKT serine/threonine kinase 3)
- PTGER4 (prostaglandin E receptor 4)
- CAPN7 (calpain 7)
- PTEN (phosphatase and tensin homolog)
- MMP14 (matrix metallopeptidase 14)
- MAPK3 (mitogen-activated protein kinase 3)
- RNF213 (ring finger protein 213)
- ERBB2 (erb-b2 receptor tyrosine kinase 2)
- FAS (Fas cell surface death receptor)
- MMP2 (matrix metallopeptidase 2)
- PROM1 (prominin 1)
- MMP9 (matrix metallopeptidase 9)
- TP53 (tumor protein p53)
- FLT1 (fms related receptor tyrosine kinase 1)
- CDH1 (cadherin 1)
- MMP13 (matrix metallopeptidase 13)
- TIMP1 (TIMP metallopeptidase inhibitor 1)
- FGFR1 (fibroblast growth factor receptor 1)
- MMP8 (matrix metallopeptidase 8)
- PTGS2 (prostaglandin-endoperoxide synthase 2)
- MMP7 (matrix metallopeptidase 7)
- MMP1 (matrix metallopeptidase 1)
- FABP3 (fatty acid binding protein 3)
- TGFB1 (transforming growth factor beta 1)
- MIR200B (microRNA 200b)
- HSPA5 (heat shock protein family A (Hsp70) member 5)
- RAP1A (RAP1A, member of RAS oncogene family)
- MMP15 (matrix metallopeptidase 15)
- MMP26 (matrix metallopeptidase 26)
- TIMP3 (TIMP metallopeptidase inhibitor 3)
- TFAP2A (transcription factor AP-2 alpha)
- RECK (reversion inducing cysteine rich protein with kazal motifs)
- TGFB2 (transforming growth factor beta 2)
- TAC1 (tachykinin precursor 1)
- FASLG (Fas ligand)
- PDCD5 (programmed cell death 5)
- BMP2 (bone morphogenetic protein 2)
- BSG (basigin (Ok blood group))
- NFKBIA (NFKB inhibitor alpha)
- CDKN1A (cyclin dependent kinase inhibitor 1A)
- MAPK1 (mitogen-activated protein kinase 1)
- MMP3 (matrix metallopeptidase 3)
- VEGFA (vascular endothelial growth factor A)
- PDGFRB (platelet derived growth factor receptor beta)
- PRDX6 (peroxiredoxin 6)
- PLAU (plasminogen activator, urokinase)
- DCN (decorin)
- PTGER2 (prostaglandin E receptor 2)
- NEDD9 (neural precursor cell expressed, developmentally down-regulated 9)
- ADGRE5 (adhesion G protein-coupled receptor E5)
- FOXE1 (forkhead box E1)
- MMP10 (matrix metallopeptidase 10)
